Organism: Drosophila melanogaster
Source: FlyEnrichr library GO Biological Process GeneRIF Predicted zscore
Set type: genes predicted for the term from their co-expression with genes already linked to it

Genes (56):
bowl, Cap-D2, CBP, ci, CtBP, Delta, Dlish, drl, ec, ed, Fas3, fj, fra, ft, fz, fz2, gbb, grh, grn, hid, ihog, Ino80, Inx2, Inx3, jing,
jub, Lam, Magi, mirr, N, nkd, noc, Nrx-IV, ogre, pod1, pon, Psi, ptc, pzg, robo2, rump, S, salm, sd, Ser, shg, snRNP-U1-70K, Src42A, su(f), tara,
TBPH, Tollo, trn, wg, Wnt5, XNP

Gene set: cuticle pattern formation (GO:0035017)
